# Transferases (TRFS)

Organism: Drosophila melanogaster
Source: FlyBase gene groups

One-carbon group transferases (TFTC) (132):
CG1074, aft, HemK1, trx, r, CG7137, CG7544, CG4565, CG10947, CG14618, Mrm2, SmydA-6, E(z), HemK2, CG18596, SmydA-8, Set2, Trmt61, CG9643, SmydA-9, CG5339, CG11342, CG8067, Art8, Mettl2,
Coq5, gpp, CG10909, CG11089, Coq3, CG7889, bin3, Setd3, Dph5, CG1239, Gnmt, mtTFB2, Mettl5, Nsun2, CG10621, Trm7-32, CG11596, ash1, Fib, Art6, CG1750, Cmtr1, SmydA-3, CG17807, CG17726,
Hmt4-20, CG5013, CG14683, Shmt, Set1, trr, SmydA-2, CG17219, CG33964, G9a, csul, CG8939, Smyd4-1, CG10584, Nsun5, CG18853, CG6415, Smyd5, CG34195, Trm7-34, CG4045, fid, Tgs1, CG11837, SmydA-7,
SmydA-5, Smyd3, CG12128, Art7, NSD, Art3, CG3337, mtTFB1, ham, Hen1, CG32281, CG8545, SmydA-1, Smyd4-2, CG32152, CG3793, Smyd4-3, Pcmt, Set8, Ts, Ntmt, Trm1, Art4, CG9386, Art1,
CG13126, Smyd4-4, jhamt, CG14100, Mt2, l(2)10685, Rnmt, CG18661, CG11109, rswl, CG3808, agt, Bhmt, Lpt, CG10903, CG18048, Mettl4, Gart, CG2614, CG12863, CG2906, CG33230, CG9154, CG3527, egg,
Mettl3, SmydA-4, Icmt, Su(var)3-9, Art2, Art9, CG12822

Molybdopterin molybdenumtransferases (MOEA) (1):
- cin (cinnamon)

Selenium-containing group transferases (TTSEC) (1):
- SecS (Sec synthetase)

Microtubule plus end polymerases (MTPP) (1):
- msps (mini spindles)

Acyltransferases (AT) (384):
AANATL2 AANATL3 AANATL4 AANATL5 AANATL6 AANATL7 Acat1 Acat2 AgmNAT Agpat1 Agpat2 Agpat3 Agpat4 Alas app ari-1 ari-2 Atac2 Atat Ate1 Atg10 Atg12 Atg3 Atg5 ATPCL
Baldspot beg ben bon bond Bre1 Bruce Cbl cerv CG10182 CG10183 CG10254 CG10344 CG10761 CG10862 CG10916 CG11353 CG11360 CG11414 CG12099 CG12170 CG12362 CG12477 CG12560 CG12990
CG13029 CG1317 CG13325 CG13344 CG13442 CG13481 CG13605 CG13994 CG1407 CG14204 CG14205 CG14219 CG14435 CG14615 CG14646 CG14739 CG14740 CG14983 CG15141 CG15155 CG15286 CG15450 CG15628 CG15814 CG16723
CG16781 CG16904 CG17019 CG17030 CG17075 CG17195 CG17196 CG17197 CG17198 CG17287 CG17329 CG17375 CG17597 CG17681 CG17707 CG17717 CG17721 CG17821 CG17991 CG18542 CG18609 CG18810 CG18858 CG1894 CG1941
CG1946 CG2218 CG2574 CG2617 CG2681 CG2924 CG2938 CG2991 CG30008 CG30471 CG3106 CG31141 CG31248 CG31493 CG31522 CG31523 CG31642 CG31683 CG31730 CG31807 CG31835 CG32413 CG32645 CG32847 CG32939
CG33110 CG33120 CG33144 CG33337 CG33552 CG3356 CG34308 CG34348 CG34375 CG3473 CG3526 CG3894 CG40045 CG4080 CG4210 CG42299 CG42300 CG42329 CG4238 CG42585 CG43058 CG4325 CG44271 CG4483 CG4502
CG4576 CG4676 CG4956 CG5087 CG5122 CG5196 CG5214 CG5265 CG5326 CG5334 CG5347 CG5440 CG5555 CG5783 CG5823 CG5880 CG5892 CG6168 CG6179 CG6660 CG6923 CG7220 CG7326 CG7376 CG7656
CG7694 CG7747 CG8112 CG8141 CG8188 CG8314 CG8419 CG8534 CG9014 CG9147 CG9447 CG9458 CG9459 CG9855 ChAT chm Cnot4 CPT2 CRAT CROT ctrip Dbct Dgat2 dgrn Diap1
Diap2 dnr1 Dnz1 dor drd dx eco eff elfless elgi Elo68alpha Elo68beta eloF Elovl7 Elp3 enok Fancl FASN1 FASN2 FASN3 frj Gcat Gcn5 Glyat Gnpat
Gnpnat gol Gpat4 gzl Hakai Hat1 HDAC4 Hecw HERC2 Herc4 Hgsnat Hip14 hiw Hmgs HUWE1 hyd I-3 Iru isoQC Kaz Kcmf1 kdn Kpc1 l(1)G0020 lace
Lipt1 Lipt2 lky lmgA LPCAT Ltn1 LUBEL lwr mdlc mdy mei-P26 mib1 mib2 mino Mkrn1 Mnat9 mof Mrgn1 msl-2 Mtpbeta muc Mul1 mura mus302 Naa20A
Naa20B Naa30A Naa30B Naa40 Naa60 Naa80 narya Nedd4 nej nenya nes neur Neurl4 Nmt nopo Nse1 Nup358 oys park Patsas Pex10 Pex12 Pex2 PIG-Wa PIG-Wb
Pits Pli poe por POSH Prp19 puml QC qjt Rabex-5 rasp Rchy1 Rnf11 Rnf146 RNF220 Roc1a Roc1b Roc2 roq san Sce schlank ScpX sina sinah
sip3 Sirt1 Sirt2 Sirt4 Sirt6 Sirt7 sit Smurf snama snky sordd1 sordd2 Sou speck Spt-I sr stc STUB1 Su(dx) Su(var)2-10 Taf1 Taz Tcs3 Tcs4 tey
TfIIB Tg Tip60 tn tna Topors Traf6 Trc8 Trim9 Ubc10 Ubc2 Ubc4 Ubc6 Ubc7 Ubc84D Ubc87F UbcE2H UbcE2M Ube3a Ube4A Ube4B Ubr1 Ubr3 Ufc1 Ufd4
Ufl1 vih vilya vnc Vps11 whd yip2 Ykt6 Zdhhc8

Alkyl or aryl (non-methyl) transferases (AAT) (66):
Agps betaggt-I CG2006 CG31381 CG33177 CG33178 CG4338 Coq2 Cox10 Dhdds Dhps Dph1 Dph2 Dtwd2 Fnta Fntb Fpps gfzf GstD1 GstD10 GstD11 GstD2 GstD4 GstD5 GstD6
GstD7 GstD8 GstD9 GstE1 GstE10 GstE11 GstE12 GstE13 GstE14 GstE2 GstE3 GstE4 GstE5 GstE6 GstE7 GstE8 GstE9 GstO1 GstO2 GstO3 GstS1 GstT1 GstT2 GstT3 GstZ1
GstZ2 heix Hmbs Mgstl NANS Pdss2 qless qm RabGGTa RabGGTb Sam-S se Sms SpdS Tango14 temp

Glycosyltransferases (GT) (170):
AGBE, Alg1, Alg10, Alg11, Alg12, Alg13, Alg2, Alg3, Alg9, alpha4GT1, alpha4GT2, Amyrel, Aprt, beta3GalTII, beta4GalNAcTA, beta4GalNAcTB, beta4GalT7, botv, brn, C1GalTA, CG10000, CG11149, CG11357, CG11384, CG12715,
CG12910, CG15483, CG15914, CG16758, CG17224, CG18128, CG18558, CG2975, CG2983, CG30036, CG30037, CG3038, CG31115, CG31139, CG3119, CG31776, CG31915, CG3253, CG33090, CG34056, CG34057, CG34451, CG34452, CG3655, CG3788,
CG6330, CG6659, CG8668, CG8673, CG8708, CG9109, CG9171, CG9395, CG9485, Chpf, Chs2, Chsy, Csgalnact, Dpm1, egh, Eogt, fng, FucT6, FucTA, GalT1, Gba1a, Gba1b, GlcAT-I, GlcAT-P, GlcAT-S,
GlcT, Glyp, Glys, gny, Gyg, kkv, kri, Mgat1, Mgat2, Mgat3, Mgat4a, Mgat4b, Mtap, O-fut1, O-fut2, oxt, Parp1, Parp16, Pgant1, Pgant2, Pgant3, Pgant35A, Pgant4, Pgant5, Pgant6,
Pgant7, Pgant8, Pgant9, PIG-A, PIG-B, PIG-M, PIG-V, PIG-Z, Plod, Prat, Prat2, r-l, rt, rumi, shams, SiaT, Sirt4, sotv, Stt3A, Stt3B, sxc, Tgt, tgy, Tmtc1, Tmtc2,
Tmtc3, Tmtc4, Tnks, Tps1, ttv, tw, Uggt, Ugt301D1, Ugt302C1, Ugt302E1, Ugt302K1, Ugt303A1, Ugt303B1, Ugt303B2, Ugt303B3, Ugt304A1, Ugt305A1, Ugt307A1, Ugt316A1, Ugt317A1, Ugt35A1, Ugt35B1, Ugt35C1, Ugt35D1, Ugt35E1,
Ugt35E2, Ugt36A1, Ugt36D1, Ugt36E1, Ugt36F1, Ugt37A1, Ugt37A2, Ugt37A3, Ugt37B1, Ugt37C1, Ugt37C2, Ugt37D1, Ugt37E1, Ugt49B1, Ugt49B2, Ugt49C1, Ugt50B3, wol, xit, Xxylt

Nitrogenous group transferases (TFTN) (19):
Agxt, Bcat, CG11241, CG11899, CG1640, CG6321, CG9010, Cisd2, Gabat, Gapdh1, Gapdh2, Gfat1, Gfat2, Got1, Got2, Kyat, Oat, PIG-K, Tat

Phosphorus-containing group transferases (PCGTF) (447):
Abl, Ack, Ack-like, Adck1, Adck5, Adk1, Adk2, Adk3, Aduk, Ak1, Ak2, Ak3, Ak6, Akt, Alg7, Alk, AMPKalpha, aPKC, Argk1, Argk2, Asator, Ask1, Atg1, aurA, aurB,
aux, awd, babo, ball, bbc, bon, bsd, bsk, bt, Btk, btl, Bub1, BubR1, Cad96Ca, CaMKI, CaMKII, CASK, cbc, Cdc2rk, Cdc7, cdi, Cdk1, Cdk12, Cdk2, Cdk4,
Cdk5, Cdk7, Cdk8, Cdk9, Cds, Cerk, CG10177, CG10513, CG10514, CG10550, CG10553, CG10559, CG10560, CG10562, CG11594, CG11811, CG11878, CG11889, CG11891, CG11892, CG11893, CG12016, CG12069, CG12147, CG1227,
CG13360, CG13369, CG13658, CG13659, CG13813, CG13978, CG14314, CG14721, CG15543, CG16898, CG17010, CG17528, CG17698, CG18765, CG2004, CG2100, CG2201, CG2577, CG2794, CG3008, CG30274, CG31087, CG31097, CG31098, CG31099,
CG31102, CG31104, CG31140, CG31145, CG31288, CG31300, CG31370, CG31380, CG31436, CG31751, CG31974, CG31975, CG32099, CG32195, CG3277, CG32944, CG33116, CG33301, CG33331, CG33509, CG33510, CG33511, CG34384, CG3534, CG3544,
CG3552, CG3631, CG42366, CG4546, CG4629, CG46385, CG4839, CG4907, CG4945, CG5126, CG5342, CG5644, CG5757, CG5790, CG6650, CG6790, CG6800, CG6830, CG6834, CG6908, CG7094, CG7135, CG7149, CG7156, CG7236,
CG7328, CG7551, CG8173, CG8414, CG8565, CG9222, CG9259, CG9497, CG9498, CG9541, CG9886, CG9961, CG9962, cGlr1, cGlr2, CHKov1, CHKov2, cin, CkIalpha, CkIIalpha, CLS, Cmpk, Coq8, Cpes, Csas,
Csk, dco, Ddr, Dgk, Dgkepsilon, dlg1, dnk, Doa, Dolk, dop, Dpck, Drak, Dsor1, Dyrk2, Dyrk3, eas, Egfr, Eip63E, Eph, Erk7, fab1, Fak, fbl, FER, Fic,
fj, Flad1, Flad2, for, fray, fs(1)h, fu, fwd, Galk, Galt, GckIII, Gcn2, gek, gish, Gk1, Gk2, Gld2, Gmppb, Gnptab, Gprk1, Gprk2, grp, gskt, gwl, Haspin,
hep, Hex-A, Hex-C, Hex-t2, Hipk, hop, hpo, hppy, hrg, htl, IKKbeta, IKKepsilon, inaC, InR, IP3K1, IP3K2, Ip6k, Ipk1, Ipk2, Ire1, JhI-26, JIL-1, KP78a, KP78b, ksr,
l(1)G0196, l(2)k01209, lic, LIMK1, Lk6, Lkb1, lok, Lrrk, MAPk-Ak2, mbt, mei-41, Mekk1, meng, mkg-p, Mkk4, mmy, mnb, Mos, Mps1, mRNA-cap, msn, mTor, MTPAP, Mulk, Mvk,
Myt1, Nadk1a, Nadk1b, Nadk2, Nagk, Nak, Nek2, niki, ninaC, nmdyn-D6, nmdyn-D7, Nmnat, nmo, nonC, Nrk, Nuak, otk, p38a, p38b, p38c, P5CS, Pak, Pak3, Papss, par-1,
Pask, Pcyt1, Pcyt2, Pdk, Pdk1, Pdxk, Pect, PEK, Pfk, Pfrx, Pgk, PGS1, PhKgamma, Pi3K59F, Pi3K68D, Pi3K92E, Pi4KIIalpha, Pi4KIIIalpha, PIG-G, PIG-N, PIG-O, Pink1, PIP4K, PIP5K59B, Pis,
Pitslre, Pk34A, Pka-C1, Pka-C2, Pka-C3, Pkc53E, Pkc98E, Pkcdelta, PKD, Pkg21D, pkm, Pkn, pll, Pmvk, png, PNKP, PNPase, PolA1, PolD1, PolE1, PolG1, PolH, PolI, polo, PolQ,
Polr1A, Polr1B, Polr1C, Polr1D, Polr1H, Polr2A, Polr2B, Polr2C, Polr2E, Polr2F, Polr2H, Polr2I, Polr2J, Polr2K, Polr2L, Polr3A, Polr3B, Polr3K, PolrMT, PolZ1, Ppat-Dpck, Prim1, Prp4k, Prps, Pss,
Pstk, put, Pvr, PyK, Raf, rdgA, Ret, Rev1, Rfk, RIOK1, RIOK2, rl, Rok, Ror, S6k, S6kII, S6KL, SAK, sax, sdt, sev, sff, sgg, Shark, Sik2,
Sik3, Sk1, Sk2, sktl, Slik, Slob, slpr, SMSr, Snrk, Sps2, sqa, Src42A, Src64B, SRPK, Srpk79D, sti, Strn-Mlck, Taf1, Tailor, Tak1, Takl1, Takl2, Tao, tbrd-1, Tcs1,
Tcs5, tefu, THG, Tie, tkv, Tlk, tor, Tpt, trc, Trf4-1, Trf4-2, Tssk, Uba4, Uck, UGP, Vps15, Wee1, wisp, wit, wnd, Wnk, wts

Aldehyde or ketonic group transferases (TTAK) (2):
- Taldo (Transaldolase)
- CG8036 (uncharacterized protein)

Sulfur-containing group transferases (TTSG) (31):
- CG10877 (uncharacterized protein)
- CG12279 (uncharacterized protein)
- CG13937 (uncharacterized protein)
- CG14024 (uncharacterized protein)
- CG3021 (uncharacterized protein)
- CG31637 (uncharacterized protein)
- CG31743 (uncharacterized protein)
- CG6345 (uncharacterized protein)
- CG6550 (uncharacterized protein)
- CG7920 (uncharacterized protein)
- CG9550 (uncharacterized protein)
- Ctu1 (Cytosolic thiouridylase subunit 1)
- Ctu2 (Cytosolic thiouridylase subunit 2)
- Hs2st (Heparan sulfate 2-O-sulfotransferase)
- Hs3st-A (Heparan sulfate 3-O sulfotransferase-A)
- Hs3st-B (Heparan sulfate 3-O sulfotransferase-B)
- Hs6st (Heparan sulfate 6-O-sulfotransferase)
- Las (Lipoic acid synthase)
- mal (maroon-like)
- Mocs2A (Molybdenum cofactor synthesis 2A)
- Mocs2B (Molybdenum cofactor synthesis 2B)
- Nfs1 (Nfs1 cysteine desulfurase)
- pip (pipe)
- SCOT (Succinyl-CoA:3-ketoacid CoA transferase)
- sfl (sulfateless)
- St1 (Sulfotransferase 1)
- St2 (Sulfotransferase 2)
- St3 (Sulfotransferase 3)
- St4 (Sulfotransferase 4)
- Tpst (Tyrosylprotein sulfotransferase)
- Uba4 (Ubiquitin-like activating enzyme 4)

Identifier: FBgg0001226
Parent terms: subgroup of Enzymes (ENZ)
Child terms with annotated genes: One-carbon group transferases (TFTC) (132); Molybdopterin molybdenumtransferases (MOEA) (1); Selenium-containing group transferases (TTSEC) (1); Microtubule plus end polymerases (MTPP) (1); Acyltransferases (AT) (384); Alkyl or aryl (non-methyl) transferases (AAT) (66); Glycosyltransferases (GT) (170); Nitrogenous group transferases (TFTN) (19); Phosphorus-containing group transferases (PCGTF) (447); Aldehyde or ketonic group transferases (TTAK) (2); Sulfur-containing group transferases (TTSG) (31)
